GO term: hexose transmembrane transporter activity
Species: Arabidopsis thaliana
Database: Gene Ontology annotations
Description: Enables the transfer of a hexose sugar, a monosaccharide with 6 carbon atoms, from one side of a membrane to the other.
Identifier: GO:0015149
Parent terms: is a monosaccharide transmembrane transporter activity
Child terms with annotated genes: fructose transmembrane transporter activity (3); galactose transmembrane transporter activity (3); hexose uniporter activity (1); hexose:proton symporter activity (2); mannose transmembrane transporter activity (1); D-glucose transmembrane transporter activity (9)
Aspect: molecular function
Evidence codes: IBA biological aspect of ancestor

Genes annotated directly (3):
- AT1G05030 (Major facilitator superfamily protein): enables, IBA
- AT1G67300 (Major facilitator superfamily protein): enables, IBA
- SGB1 (Major facilitator superfamily protein): enables, IBA

Further genes annotated to more specific terms (11):
- AT1G34020 (Nucleotide-sugar transporter family protein)
- AT3G19940 (Major facilitator superfamily protein)
- AT4G09810 (Nucleotide-sugar transporter family protein)
- AT5G17010 (Major facilitator superfamily protein)
- AT5G59250 (Major facilitator superfamily protein)
- MSS1 (Major facilitator superfamily protein)
- PMT5 (polyol/monosaccharide transporter 5)
- STP14 (sugar transporter 14)
- SWEET16 (Nodulin MtN3 family protein)
- SWEET17 (Nodulin MtN3 family protein)
- VGT1 (vacuolar glucose transporter 1)
